microRNA: cfa-miR-489
Species: Canis lupus familiaris
Database: miRDB v6.0
Method: targets predicted by MirTarget, scored from 50 to 100; a score above 80 is most likely real

Predicted targets, score 80 to 90 (28):
APCDD1, C3AR1, GLIS3, HSF5, IPO5, IPPK, LOC491462, LONRF2, LVRN, MAP3K7, MID1, MSN, NF2, PDE10A, PIAS2, PNISR, PRSS44, RAPGEF2, RELCH, RPS6KB1, SLC22A3, SRSF1, SUZ12, SVOP, TRMT5,
UBE2D1, UBE4A, UNC5D

Predicted targets, score 90 to 100 (11):
- AKAP5 (A-kinase anchoring protein 5)
- ANKRD49 (ankyrin repeat domain 49)
- ASCC2 (activating signal cointegrator 1 complex subunit 2)
- KRTAP29-1 (keratin associated like protein 29-1)
- MED10 (mediator complex subunit 10)
- POFUT4 (protein O-fucosyltransferase 4)
- RAB3C (RAB3C, member RAS oncogene family)
- TENT2 (terminal nucleotidyltransferase 2)
- TENT4B (terminal nucleotidyltransferase 4B)
- TMEM230 (transmembrane protein 230)
- ZCCHC14 (zinc finger CCHC-type containing 14)

Transcript models since retired from RefSeq, score 80 or more (64):
XM_014113099, XM_003432659, XM_014117116, XM_014119396, XM_014119128, XM_014116429, XM_014110275, XM_005620604, XM_014110316, XM_005628524, XM_005615565, XM_014107197, XM_005628691, XM_005615928, XM_014118986, XM_014119395, XM_014118983, XM_014118991, XM_014118987, XM_014115430, XM_014108309, XM_005628692, XM_014108018, XM_005638997, XM_005622842,
XM_005634818, XM_005622837, XM_014119400, XM_005620586, XM_005624835, XM_014115432, XM_005628690, XM_014113092, XM_844605, XM_014113107, XM_014118988, XM_014118170, XM_014113096, XM_005629387, XM_005615775, XM_014118985, XM_014111839, XM_014113112, XM_005615922, XM_014115429, XM_014118984, XM_005622125, XM_014118990, XM_005622840, XM_014111837,
XM_014119393, XM_005629385, XM_014119394, XM_014117923, XM_014110301, XM_014118981, XM_014112250, XM_014119397, XM_005615923, XM_005615566, XM_014110850, XM_014118989, XM_014113109, XM_014117922
